protein kinase C signaling (GO:0070528)
Mus musculus, miEAA, GO Annotations indirect mature

microRNAs (17):
mmu-miR-339-5p, mmu-miR-150-5p, mmu-miR-3082-5p, mmu-miR-10b-5p, mmu-miR-10a-5p, mmu-miR-290a-5p, mmu-miR-541-5p, mmu-miR-204-5p, mmu-miR-495-3p, mmu-miR-301b-3p, mmu-miR-31-5p, mmu-miR-706, mmu-miR-211-5p, mmu-miR-34b-5p, mmu-miR-7b-5p, mmu-miR-1192, mmu-miR-292a-5p
